reactive gliosis
Mus musculus, Gene Ontology annotations

A coordinated response of central nervous system (CNS) glial cells-including astrocytes, microglia, and NG2 glia-to injury, infection, or disease, characterized by changes in gene expression, morphology, proliferation, and extracellular matrix production. Reactive gliosis can range from transient glial activation to the formation of a persistent glial scar border.

Identifier: GO:0150103
Parent terms: is a neuroinflammatory response
Aspect: biological process
Evidence codes: IDA direct assay; IMP mutant phenotype; ISO sequence orthology

Genes annotated directly (8):
- Large1 (LARGE xylosyl- and glucuronyltransferase 1): acts upstream of or within, IMP PMID:21970971
- Myo5a (myosin VA): involved in, ISO
- Itgb1 (integrin beta 1 (fibronectin receptor beta)): acts upstream of or within negative effect, IMP (occurs in brain gray matter; causally upstream of regulation of spontaneous synaptic transmission; occurs in brain gray matter; causally upstream of regulation of spontaneous synaptic transmission; causally upstream of positive regulation of glutamate uptake involved in transmission of nerve impulse) PMID:25716834
- Kcnj8 (potassium inwardly-rectifying channel, subfamily J, member 8): acts upstream of or within, IMP PMID:30315808
- Gnat2 (G protein subunit alpha transducin 2): acts upstream of or within, IMP PMID:23580486
- Pomgnt1 (protein O-linked mannose beta 1,2-N-acetylglucosaminyltransferase): acts upstream of or within, IMP PMID:21970971
- Pomt2 (protein-O-mannosyltransferase 2): acts upstream of or within, IMP PMID:21970971
- Mir7116 (microRNA 7116): acts upstream of or within negative effect, IDA PMID:28543680
